# positive regulation of cholesterol import

Organism: Homo sapiens
Source: Gene Ontology annotations
Aspect: biological process
Evidence codes: IDA direct assay; TAS traceable author statement

Any process that activates or increases the frequency, rate or extent of cholesterol import.

Genes annotated directly (2):
- MPO (myeloperoxidase): involved in, IDA PMID:10772654
- PLA2G2A (phospholipase A2 group IIA): involved in, TAS PMID:18827909

Identifier: GO:1904109
Synonyms: positive regulation of cholesterol uptake; up regulation of cholesterol import; up regulation of cholesterol uptake; up-regulation of cholesterol import; up-regulation of cholesterol uptake; upregulation of cholesterol import
Parent terms: is a positive regulation of cholesterol transport; is a regulation of cholesterol import
Regulates: positively regulates cholesterol import
